Set: Pancreatitis
Species: Homo sapiens
Database: Enrichr library GeDiPNet 2023
Set type: genes associated with a disease
Resource: http://gedipnet.bicnirrh.res.in/

Genes (139):
- ABCB4 (ATP binding cassette subfamily B member 4)
- AGPAT2 (1-acylglycerol-3-phosphate O-acyltransferase 2)
- ALB (albumin)
- AP2S1 (adaptor related protein complex 2 subunit sigma 1)
- APOC2 (apolipoprotein C2)
- APOE (apolipoprotein E)
- ATP8B1 (ATPase phospholipid transporting 8B1)
- BCKDHA (branched chain keto acid dehydrogenase E1 subunit alpha)
- BCKDHB (branched chain keto acid dehydrogenase E1 subunit beta)
- BSCL2 (BSCL2 lipid droplet biogenesis associated, seipin)
- C4A (complement C4A (Chido/Rodgers blood group))
- CASR (calcium sensing receptor)
- CAV1 (caveolin 1)
- CAVIN1 (caveolae associated protein 1)
- CBS (cystathionine beta-synthase)
- CCK (cholecystokinin)
- CCR1 (C-C motif chemokine receptor 1)
- CDC73 (cell division cycle 73)
- CEL (carboxyl ester lipase)
- CELP (carboxyl ester lipase pseudogene)
- CFTR (CF transmembrane conductance regulator)
- CIDEC (cell death inducing DFFA like effector c)
- CLDN2 (claudin 2)
- CNR1 (cannabinoid receptor 1)
- CNR2 (cannabinoid receptor 2)
- CPA1 (carboxypeptidase A1)
- CTLA4 (cytotoxic T-lymphocyte associated protein 4)
- CTRC (chymotrypsin C)
- DBT (dihydrolipoamide branched chain transacylase E2)
- ERAP1 (endoplasmic reticulum aminopeptidase 1)
- FAS (Fas cell surface death receptor)
- FLI1 (Fli-1 proto-oncogene, ETS transcription factor)
- FOS (Fos proto-oncogene, AP-1 transcription factor subunit)
- G6PC1 (glucose-6-phosphatase catalytic subunit 1)
- GNA11 (G protein subunit alpha 11)
- GPR35 (G protein-coupled receptor 35)
- HGF (hepatocyte growth factor)
- HLA-B (major histocompatibility complex, class I, B)
- HLA-DPA1 (major histocompatibility complex, class II, DP alpha 1)
- HLA-DPB1 (major histocompatibility complex, class II, DP beta 1)
- HLA-DQA1 (major histocompatibility complex, class II, DQ alpha 1)
- HLA-DRB1 (major histocompatibility complex, class II, DR beta 1)
- HMGCL (3-hydroxy-3-methylglutaryl-CoA lyase)
- IFT172 (intraflagellar transport 172)
- IKZF1 (IKAROS family zinc finger 1)
- IL10 (interleukin 10)
- IL12A (interleukin 12A)
- IL12A-AS1 (IL12A antisense RNA 1)
- IL23R (interleukin 23 receptor)
- INS (insulin)
- KLRC4 (killer cell lectin like receptor C4)
- LMNA (lamin A/C)
- LPL (lipoprotein lipase)
- MEFV (MEFV innate immunity regulator, pyrin)
- MIR100 (microRNA 100)
- MIR130A (microRNA 130a)
- MIR130B (microRNA 130b)
- MIR141 (microRNA 141)
- MIR148A (microRNA 148a)
- MIR150 (microRNA 150)
- MIR155 (microRNA 155)
- MIR15A (microRNA 15a)
- MIR181C (microRNA 181c)
- MIR181D (microRNA 181d)
- MIR182 (microRNA 182)
- MIR183 (microRNA 183)
- MIR192 (microRNA 192)
- MIR200A (microRNA 200a)
- MIR200B (microRNA 200b)
- MIR200C (microRNA 200c)
- MIR20B (microRNA 20b)
- MIR214 (microRNA 214)
- MIR215 (microRNA 215)
- MIR216A (microRNA 216a)
- MIR216B (microRNA 216b)
- MIR217 (microRNA 217)
- MIR22 (microRNA 22)
- MIR27A (microRNA 27a)
- MIR27B (microRNA 27b)
- MIR29A (microRNA 29a)
- MIR29C (microRNA 29c)
- MIR30A (microRNA 30a)
- MIR30B (microRNA 30b)
- MIR31 (microRNA 31)
- MIR335 (microRNA 335)
- MIR361 (microRNA 361)
- MIR375 (microRNA 375)
- MIR376C (microRNA 376c)
- MIR379 (microRNA 379)
- MIR429 (microRNA 429)
- MIR532 (microRNA 532)
- MIR548B (microRNA 548b)
- MIR609 (microRNA 609)
- MMUT (methylmalonyl-CoA mutase)
- MORC4 (MORC family CW-type zinc finger 4)
- MPO (myeloperoxidase)
- MST1 (macrophage stimulating 1)
- MT-CO1 (mitochondrially encoded cytochrome c oxidase I)
- MT-CO2 (mitochondrially encoded cytochrome c oxidase II)
- MT-CO3 (mitochondrially encoded cytochrome c oxidase III)
- MT-ND1 (mitochondrially encoded NADH dehydrogenase 1)
- MT-ND4 (mitochondrially encoded NADH dehydrogenase 4)
- MT-ND5 (mitochondrially encoded NADH dehydrogenase 5)
- MT-ND6 (mitochondrially encoded NADH dehydrogenase 6)
- MT-TF (mitochondrially encoded tRNA phenylalanine)
- MT-TH (mitochondrially encoded tRNA histidine)
- MT-TL1 (mitochondrially encoded tRNA leucine 1 (UUA/G))
- MT-TQ (mitochondrially encoded tRNA glutamine)
- MT-TS1 (mitochondrially encoded tRNA serine 1 (UCN))
- MT-TS2 (mitochondrially encoded tRNA serine 2 (AGU/C))
- MT-TW (mitochondrially encoded tRNA tryptophan)
- NADK2 (NAD kinase 2, mitochondrial)
- NDUFS3 (NADH:ubiquinone oxidoreductase core subunit S3)
- NSMCE2 (NSE2 SUMO ligase component of SMC5/6 complex)
- NUPR1 (nuclear protein 1, transcriptional regulator)
- PCCA (propionyl-CoA carboxylase subunit alpha)
- PCCB (propionyl-CoA carboxylase subunit beta)
- PNPLA2 (patatin like domain 2, triacylglycerol lipase)
- PPARG (peroxisome proliferator activated receptor gamma)
- PPP3CA (protein phosphatase 3 catalytic subunit alpha)
- PRSS1 (serine protease 1)
- PRSS2 (serine protease 2)
- PRTN3 (proteinase 3)
- PTGS2 (prostaglandin-endoperoxide synthase 2)
- PTHLH (parathyroid hormone like hormone)
- PTPN22 (protein tyrosine phosphatase non-receptor type 22)
- RIPPLY1 (ripply transcriptional repressor 1)
- SLC25A13 (solute carrier family 25 member 13)
- SLC37A4 (solute carrier family 37 member 4)
- SLC7A7 (solute carrier family 7 member 7)
- SPINK1 (serine peptidase inhibitor Kazal type 1)
- SST (somatostatin)
- STAT4 (signal transducer and activator of transcription 4)
- STUB1 (STIP1 homology and U-box containing protein 1)
- TCF4 (transcription factor 4)
- TLR4 (toll like receptor 4)
- TMEM67 (transmembrane protein 67)
- TRPV1 (transient receptor potential cation channel subfamily V member 1)
- UBAC2 (UBA domain containing 2)
